mesenchymal stem cell proliferation
Xenopus laevis, Gene Ontology annotations

The multiplication or reproduction of mesenchymal stem cells, resulting in the expansion of a stem cell population. A mesenchymal stem cell, or MSC, is a cell that retains the ability to divide and proliferate throughout life to provide progenitor cells that can differentiate into specialized mesenchymal cells.

Identifier: GO:0097168
Synonyms: MSC proliferation
Parent terms: is a stem cell proliferation
Aspect: biological process
Evidence codes: IEP expression pattern

Genes annotated directly (1):
- cd44.L (CD44 molecule (IN blood group) L homeolog): acts upstream of or within, IEP PMID:33892293
